Set: ldb1
Organism: Homo sapiens
Source: Harmonizome dataset GeneRIF Biological Term Annotations
Set type: biological term
Association: gene-biological term associations from literature-supported statements describing functions of genes
Measurement: association by literature curation
LIM domain binding 1.  (NCBI Entrez Gene Database, 8861)

Genes (12):
BEX2 CDKN1A ISL1 SSBP3 ELSPBP1 LMO4 LMO2 TRIM33 LHX3 TAL1 LDB1 SMARCA4
